EF-hand 1
Homo sapiens, Enrichr library Pfam Domains 2019

Set type: genes whose proteins contain a domain or belong to a family
Resource: https://pfam.xfam.org/

Genes (13):
- CABP2 (calcium binding protein 2)
- CABP4 (calcium binding protein 4)
- DUOX1 (dual oxidase 1)
- DUOX2 (dual oxidase 2)
- HPCA (hippocalcin)
- HPCAL4 (hippocalcin like 4)
- NCALD (neurocalcin delta)
- NCS1 (neuronal calcium sensor 1)
- S100A1 (S100 calcium binding protein A1)
- S100A11 (S100 calcium binding protein A11)
- S100B (S100 calcium binding protein B)
- S100G (S100 calcium binding protein G)
- VSNL1 (visinin like 1)
